# positive regulation of skeletal muscle tissue development

Organism: Gallus gallus
Source: Gene Ontology annotations
Aspect: biological process
Evidence codes: IEA electronic annotation

Any process that activates, maintains or increases the rate of skeletal muscle tissue development.

Genes annotated directly (2):
- MEF2C (myocyte enhancer factor 2C): involved in, IEA
- CTNNB1 (catenin beta 1): involved in, IEA

Further genes annotated to more specific terms (7):
DLL1, IGF2, LMOD3, MYF5, MYF6, MYOD1, MYOG

Identifier: GO:0048643
Synonyms: up regulation of skeletal muscle development; up-regulation of skeletal muscle development; upregulation of skeletal muscle development
Parent terms: is a positive regulation of striated muscle tissue development; is a regulation of skeletal muscle tissue development
Regulates: positively regulates skeletal muscle tissue development
Child terms with annotated genes: positive regulation of skeletal muscle tissue growth (2); positive regulation of skeletal muscle fiber development (5)
